Organism: Schizosaccharomyces pombe
Source: PomBase single-locus phenotype annotations (part 3 of 3)

Genes whose perturbation gives this phenotype, continued:
- fep1: fep1delta (deletion, cell growth assay) PMID:37787768
- gms1: gms1delta (deletion, cell growth assay) PMID:37787768
- gon7: gon7delta (deletion, cell growth assay) PMID:37787768
- mug68: mug68delta (deletion, cell growth assay) PMID:37787768
- fas1: fas1delta (deletion, cell growth assay) PMID:37787768
- SPOM_SPBC1271.08C: SPBC1271.08cdelta (deletion, cell growth assay) PMID:37787768
- new14: new14delta (deletion, cell growth assay) PMID:37787768
- nta1: nta1delta (deletion, cell growth assay) PMID:37787768
- pof12: pof12delta (deletion, cell growth assay) PMID:37787768
- hpm1: hpm1delta (deletion, cell growth assay) PMID:37787768
- adh1: adh1delta (deletion, cell growth assay) PMID:34984977; adh1delta (deletion, cell viability assay) PMID:34984977; adh1delta (deletion, cell growth assay) PMID:37787768
- meu29: meu29delta (deletion, cell growth assay) PMID:37787768
- ptl1: ptl1delta (deletion, cell growth assay) PMID:37787768
- mug178: mug178delta (deletion, cell growth assay) PMID:37787768
- ssr3: ssr3delta (deletion, cell growth assay) PMID:37787768
- pfd4: pfd4delta (deletion, cell growth assay) PMID:37787768
- SPOM_SPCC1672.11C: SPCC1672.11cdelta (deletion, cell growth assay) PMID:37787768
- mag2: mag2delta (deletion, cell growth assay) PMID:37787768
- SPOM_SPAC1039.03: SPAC1039.03delta (deletion, cell growth assay) PMID:37787768
- bdc1: bdc1delta (deletion, cell growth assay) PMID:37787768
- aly2: aly2delta (deletion, cell growth assay) PMID:37787768
- SPOM_SPBC18H10.09: SPBC18H10.09delta (deletion, cell growth assay) PMID:37787768
- SPOM_SPBC16C6.01C: SPBC16C6.01cdelta (deletion, cell growth assay) PMID:34984977
- mrh5: mrh5delta (deletion, cell growth assay) PMID:37787768
- erg2: erg2delta (deletion, cell growth assay) PMID:37787768
- gut2: gut2delta (deletion, cell growth assay) PMID:37787768
- tms1: tms1delta (deletion, cell growth assay) PMID:37787768
- SPOM_SPBC1773.04 (methylglyoxyl reductase (NADPH-dependent)): SPBC1773.04delta (deletion, cell growth assay) PMID:37787768
- atp19: atp19delta (deletion, cell growth assay) PMID:37787768
- SPOM_SPAC922.03: SPAC922.03delta (deletion, cell growth assay) PMID:37787768
- SPOM_SPBC16G5.06: SPBC16G5.06delta (deletion, cell growth assay) PMID:37787768
- ctr4: ctr4delta (deletion, cell growth assay) PMID:37787768
- alp7: alp7delta (deletion, cell growth assay) PMID:37787768
- cuf1: cuf1delta (deletion, cell growth assay) PMID:37787768
- SPOM_SPAC222.18: SPAC222.18delta (deletion, cell growth assay) PMID:37787768
- rec27: rec27delta (deletion, cell growth assay) PMID:37787768
- SPOM_SPAC9.02C: SPAC9.02cdelta (deletion, cell growth assay) PMID:37787768
- hob3: hob3delta (deletion, cell growth assay) PMID:37787768
- rps1602: rps1602delta (deletion, cell growth assay) PMID:37787768
- gsa1: gsa1delta (deletion, cell growth assay) PMID:37787768
- dsc3: dsc3delta (deletion, cell growth assay) PMID:37787768
- rga3: rga3delta (deletion, cell growth assay) PMID:37787768
- ash2: ash2delta (deletion, cell growth assay) PMID:37787768
- odc1: odc1delta (deletion, cell growth assay) PMID:37787768
- tup12: tup12delta (deletion, cell growth assay) PMID:37787768
- fmo1: fmo1delta (deletion, cell growth assay) PMID:37787768
- lsm8: lsm8delta (deletion, cell growth assay) PMID:37787768
- SPOM_SPCC757.13: SPCC757.13delta (deletion, cell growth assay) PMID:37787768
- ppn1: ppn1delta (deletion, cell growth assay) PMID:37787768
- apm4: apm4delta (deletion, cell growth assay) PMID:37787768
- rad52: rad52delta (deletion, cell growth assay) PMID:37787768
- ade3: ade3delta (deletion, cell growth assay) PMID:37787768
- mfm1: mfm1delta (deletion, cell growth assay) PMID:37787768
- rpp201: rpp201delta (deletion, cell growth assay) PMID:37787768
- art1: art1delta (deletion, cell growth assay) PMID:37787768
- sec67: sec67delta (deletion, cell growth assay) PMID:37787768
- sir1: sir1delta (deletion, cell growth assay) PMID:37787768
- frp1: frp1delta (deletion, cell growth assay) PMID:37787768
- avt3: avt3delta (deletion, cell growth assay) PMID:37787768
- SPOM_SPAC9.06C: mta3delta (deletion, cell growth assay) PMID:37787768
- tah18: tah18delta (deletion, cell growth assay) PMID:37787768
- prr1: prr1delta (deletion, cell growth assay) PMID:37787768
- rpl3702: rpl3702delta (deletion, cell growth assay) PMID:37787768
- atg1: atg1delta (deletion, cell growth assay) PMID:37787768
- trm5: trm5delta (deletion, cell growth assay) PMID:37787768
- rad50: rad50delta (deletion, cell growth assay) PMID:37787768
- dph7: dph7delta (deletion, cell growth assay) PMID:37787768
- ade2: ade2delta (deletion, cell growth assay) PMID:37787768
- emr1: emr1delta (deletion, cell growth assay) PMID:37787768
- hpz2: hpz2delta (deletion, cell growth assay) PMID:37787768
- erm1: erm1delta (deletion, cell growth assay) PMID:34984977; erm1delta (deletion, cell viability assay) PMID:34984977; erm1delta (deletion, cell growth assay) PMID:37787768
- vps45: vps45delta (deletion, cell growth assay) PMID:37787768
- coa2: coa2delta (deletion, cell growth assay) PMID:37787768
- hht1: hht1delta (deletion, cell viability assay) PMID:34984977
- mdb1: mdb1delta (deletion, cell growth assay) PMID:37787768
- dfg501: dfg501delta (deletion, cell growth assay) PMID:37787768
- sal3: sal3delta (deletion, cell growth assay) PMID:37787768
- cat1: cat1delta (deletion, cell growth assay) PMID:37787768
- set13: set13delta (deletion, cell growth assay) PMID:37787768
- tho3: tho3delta (deletion, cell growth assay) PMID:37787768
- mss116: mss116delta (deletion, cell growth assay) PMID:37787768
- ure4: ure4delta (deletion, cell growth assay) PMID:37787768
- SPOM_SPAC1F12.10C: SPAC1F12.10cdelta (deletion, cell growth assay) PMID:37787768
- gcs1 (glutamate-cysteine ligase Gcs1): gcs1delta (deletion, cell growth assay) PMID:37787768
- pdp1: pdp1delta (deletion, cell growth assay) PMID:37787768
- rad31: rad31delta (deletion, cell growth assay) PMID:37787768
- tma20: tma20delta (deletion, cell growth assay) PMID:37787768
- ptl3 (triacylglycerol lipase): ptl3delta (deletion, cell growth assay) PMID:37787768
- vps71: vps71delta (deletion, cell growth assay) PMID:37787768
- rpl3703: rpl3703delta (deletion, cell growth assay) PMID:37787768
- sgf73: sgf73delta (deletion, cell growth assay) PMID:37787768
- snu23: snu23delta (deletion, cell growth assay) PMID:37787768
- dhm1: dhm1delta (deletion, cell growth assay) PMID:37787768
- ctf18: ctf18delta (deletion, cell growth assay) PMID:37787768
- cdm1: cdm1delta (deletion, cell growth assay) PMID:37787768
- xan1: xan1delta (deletion, cell growth assay) PMID:37787768
- sgf11: sgf11delta (deletion, cell growth assay) PMID:37787768
- pbi2: pbi2delta (deletion, cell growth assay) PMID:37787768
- nem2: nem2delta (deletion, cell growth assay) PMID:37787768
- SPOM_SPCC1672.09: SPCC1672.09delta (deletion, cell growth assay) PMID:37787768
- thi1 (DNA-binding transcription factor Thi1): thi1delta (deletion, cell growth assay) PMID:37787768
- prt1: prt1delta (deletion, cell growth assay) PMID:37787768
- SPOM_SPAPB24D3.08C: SPAPB24D3.08cdelta (deletion, cell growth assay) PMID:34984977; SPAPB24D3.08cdelta (deletion, cell growth assay) PMID:37787768
- rpl1601: rpl1601delta (deletion, cell growth assay) PMID:37787768
- shd1: shd1delta (deletion, cell growth assay) PMID:34984977; shd1delta (deletion, cell viability assay) PMID:34984977; shd1delta (deletion, cell growth assay) PMID:37787768
- SPOM_SPCC1494.01: SPCC1494.01delta (deletion, cell growth assay) PMID:37787768
- SPOM_SPCC417.09C (transcription factor): sdr1delta (deletion, cell growth assay) PMID:37787768
- dia4: dia4delta (deletion, cell growth assay) PMID:37787768
- mug147: mug147delta (deletion, cell growth assay) PMID:37787768
- hsp9: hsp9delta (deletion, cell growth assay) PMID:37787768
- dma1: dma1delta (deletion, cell growth assay) PMID:37787768
- atg22: atg22delta (deletion, cell growth assay) PMID:37787768
- mok12: mok12delta (deletion, cell growth assay) PMID:37787768
- rpl15: rpl15delta (deletion, cell growth assay) PMID:37787768
- mrf1: mrf1delta (deletion, cell growth assay) PMID:37787768
- bcs1: bcs1delta (deletion, cell growth assay) PMID:37787768
- mub1: mub1delta (deletion, cell growth assay) PMID:37787768
- srb11: srb11delta (deletion, cell growth assay) PMID:37787768
- rpl2102 (60S ribosomal protein eL21): rpl2102delta (deletion, cell growth assay) PMID:37787768
- swi6: swi6delta (deletion, cell growth assay) PMID:37787768
- cdk11: cdk11delta (deletion, cell growth assay) PMID:37787768
- SPOM_SPAC3A12.06C: SPAC3A12.06cdelta (deletion, cell growth assay) PMID:37787768
- cys12: cys12delta (deletion, cell growth assay) PMID:37787768
- eta2: eta2delta (deletion, cell growth assay) PMID:37787768
- hem12: hem12delta (deletion, cell growth assay) PMID:37787768
- dbl2: dbl2delta (deletion, cell viability assay) PMID:34984977; dbl2delta (deletion, cell growth assay) PMID:37787768
- ckb1: ckb1delta (deletion, cell growth assay) PMID:37787768
- mpc2: mpc2delta (deletion, cell growth assay) PMID:37787768
- mug10: mug10delta (deletion, cell growth assay) PMID:37787768
- ght5: ght5delta (deletion, cell growth assay) PMID:37787768
- rpl1801: rpl1801delta (deletion, cell growth assay) PMID:37787768
- pabp: pabpdelta (deletion, cell growth assay) PMID:37787768
- sme2: sme2+ (wild_type, Overexpression, cell growth assay) PMID:34984977
- mug30: mug30delta (deletion, cell growth assay) PMID:37787768
- trm140: trm140delta (deletion, cell growth assay) PMID:37787768
- rhp26: rhp26delta (deletion, cell growth assay) PMID:37787768
- atp12: atp12delta (deletion, cell growth assay) PMID:37787768
- SPOM_SPAC27F1.05C: SPAC27F1.05cdelta (deletion, cell growth assay) PMID:37787768
- SPOM_SPCC1840.07C: SPCC1840.07cdelta (deletion, cell growth assay) PMID:37787768
- SPOM_SPBC18E5.09C (uncharacterized protein): SPBC18E5.09cdelta (deletion, cell growth assay) PMID:37787768
- cdc73: cdc73delta (deletion, cell growth assay) PMID:37787768
- SPOM_SPBCPT2R1.01C: SPBCPT2R1.01cdelta (deletion, cell growth assay) PMID:37787768
- arz1: arz1delta (deletion, cell growth assay) PMID:37787768
- ies6: ies6delta (deletion, cell growth assay) PMID:37787768
- SPOM_SPBC1105.01: SPBC1105.01delta (deletion, cell growth assay) PMID:37787768
- mfs1: mfs1delta (deletion, cell growth assay) PMID:37787768
- ecm33: ecm33delta (deletion, cell growth assay) PMID:37787768
- exg1 (cell wall glucan 1,6-beta-glucosidase Exg1): exg1delta (deletion, cell growth assay) PMID:37787768
- rtt109 (histone lysine acetyltransferase Rtt109): rtt109delta (deletion, cell growth assay) PMID:37787768
- ifh1 (TOR signaling pathway transcriptional corepressor Ifh1): crf1delta (deletion, cell growth assay) PMID:37787768
- SPOM_SPAC1B3.20: SPAC1B3.20delta (deletion, cell growth assay) PMID:37787768
- naa50: naa50delta (deletion, cell growth assay) PMID:37787768
- SPOM_SPBC1711.09C: SPBC1711.09cdelta (deletion, cell growth assay) PMID:37787768
- SPBC460.05: SPBC460.05delta (deletion, cell growth assay) PMID:37787768
- rrp2 (DNA translocase/ SUMO-targeted ubiquitin ligase E3): rrp2delta (deletion, cell growth assay) PMID:37787768
- dcd1: dcd1delta (deletion, cell growth assay) PMID:37787768
- gpi7: gpi7delta (deletion, cell growth assay) PMID:37787768
- med18: med18delta (deletion, cell growth assay) PMID:37787768
- deg1: deg1delta (deletion, cell growth assay) PMID:37787768
- efr3: efr3delta (deletion, cell growth assay) PMID:37787768
- hem14: hem14delta (deletion, cell growth assay) PMID:37787768
- dhm2: dhm2delta (deletion, cell growth assay) PMID:37787768
- SPOM_SPBC21B10.15: SPBC21B10.15delta (deletion, cell growth assay) PMID:37787768
- rox3: rox3delta (deletion, cell growth assay) PMID:37787768
- mfs2: mfs2delta (deletion, cell growth assay) PMID:37787768
- ecm14: ecm14delta (deletion, cell growth assay) PMID:37787768
- rad55: rad55delta (deletion, cell growth assay) PMID:37787768
- alp14: alp14delta (deletion, cell growth assay) PMID:37787768
- nep2: nep2delta (deletion, cell growth assay) PMID:37787768
- SPOM_SPAC23H4.21: SPAC23H4.21delta (deletion, cell growth assay) PMID:37787768
- coq4: coq4delta (deletion, cell growth assay) PMID:37787768
- pac2: pac2delta (deletion, cell growth assay) PMID:37787768
- cyk3: cyk3delta (deletion, cell growth assay) PMID:37787768
- set11 (ribosomal protein lysine methyltransferase Set11): set11delta (deletion, cell growth assay) PMID:37787768
- SPOM_SPBC651.04 (uncharacterized protein): SPBC651.04delta (deletion, cell growth assay) PMID:37787768
- rps402: rps402delta (deletion, cell growth assay) PMID:37787768
- rgp1: rgp1delta (deletion, cell growth assay) PMID:37787768
- SPOM_SPAC1399.06: SPAC1399.06delta (deletion, cell growth assay) PMID:37787768
- SPOM_SPAC1071.13: SPAC1071.13delta (deletion, cell growth assay) PMID:37787768
- spc34: spc34delta (deletion, cell growth assay) PMID:37787768
- pvg3: pvg3delta (deletion, cell growth assay) PMID:37787768
- pmr1: pmr1delta (deletion, cell growth assay) PMID:37787768
- atp10: atp10delta (deletion, cell growth assay) PMID:37787768
- rep1: rep1delta (deletion, cell growth assay) PMID:37787768
- tad1: tad1delta (deletion, cell growth assay) PMID:37787768
- rsa3 (ribosome assembly protein Rsa3): rsa3delta (deletion, cell growth assay) PMID:37787768
- pdr16 (sec14 family protein): pdr16delta (deletion, cell growth assay) PMID:37787768
- SPOM_SPAC27E2.14 (uncharacterized protein): SPAC27E2.14delta (deletion, cell growth assay) PMID:37787768
- pho2: pho2delta (deletion, cell growth assay) PMID:37787768
- mtg1: mtg1delta (deletion, cell growth assay) PMID:37787768
- nup132: nup132delta (deletion, cell growth assay) PMID:37787768
- atp7: atp7delta (deletion, cell growth assay) PMID:37787768
- sur2: sur2delta (deletion, cell growth assay) PMID:37787768
- atg44: atg44delta (deletion, cell growth assay) PMID:37787768
- oca8: oca8delta (deletion, cell growth assay) PMID:37787768
- gtp1: gtp1delta (deletion, cell growth assay) PMID:37787768
- apl2 (AP-1 adaptor complex beta subunit Apl2): apl2delta (deletion, cell growth assay) PMID:37787768
- bmt2: bmt2delta (deletion, cell growth assay) PMID:37787768
- elp3: elp3delta (deletion, cell growth assay) PMID:34984977; elp3delta (deletion, cell viability assay) PMID:34984977; elp3delta (deletion, cell growth assay) PMID:37787768
- sce3: sce3delta (deletion, cell growth assay) PMID:34984977
- ape4: ape4delta (deletion, cell growth assay) PMID:37787768
- atp15: atp15delta (deletion, cell growth assay) PMID:37787768
- new11: new11delta (deletion, cell growth assay) PMID:37787768
- hut1: hut1delta (deletion, cell growth assay) PMID:37787768
- ist2: ist2delta (deletion, cell growth assay) PMID:37787768
- rsa1: rsa1delta (deletion, cell growth assay) PMID:37787768
- urh1: urh1delta (deletion, cell growth assay) PMID:37787768
- app1 (actin cortical patch protein): app1delta (deletion, cell growth assay) PMID:37787768
- mnl1: mnl1delta (deletion, cell growth assay) PMID:37787768
- saf4: saf4delta (deletion, cell growth assay) PMID:37787768
- rpl2301: rpl2301delta (deletion, cell growth assay) PMID:37787768
- ima1: ima1delta (deletion, cell growth assay) PMID:37787768
- iah1: iah1delta (deletion, cell growth assay) PMID:37787768
- osh42: osh42delta (deletion, cell growth assay) PMID:37787768
- pek1: pek1delta (deletion, cell growth assay) PMID:34984977
- thi201: thi201delta (deletion, cell growth assay) PMID:37787768
- pgt1 (plasma membrane glutathione transmembrane transporter Pgt1): pgt1delta (deletion, cell growth assay) PMID:37787768
- SPOM_SPNCRNA.87: SPNCRNA.87delta (deletion, cell growth assay) PMID:34984977
- abo1 (ATPase histone chaperone Abo1): abo1delta (deletion, cell growth assay) PMID:37787768
- brc1: brc1delta (deletion, cell growth assay) PMID:37787768
- crp79: crp79delta (deletion, cell growth assay) PMID:37787768
- pht1: pht1delta (deletion, cell growth assay) PMID:37787768
- ade5: ade5delta (deletion, cell growth assay) PMID:37787768
- pus7: pus7delta (deletion, cell growth assay) PMID:37787768
- rps2801: rps2801delta (deletion, cell growth assay) PMID:37787768
- dre4: dre4delta (deletion, cell growth assay) PMID:37787768
- SPOM_SPAC4H3.16: SPAC4H3.16delta (deletion, cell growth assay) PMID:37787768
- kgd1: kgd1delta (deletion, cell growth assay) PMID:34984977; kgd1delta (deletion, cell viability assay) PMID:34984977; kgd1delta (deletion, cell growth assay) PMID:37787768
- ubr1: ubr1delta (deletion, cell growth assay) PMID:37787768
- fau1: fau1delta (deletion, cell growth assay) PMID:37787768
- hta1: hta1delta (deletion, cell growth assay) PMID:37787768
- rps1402: rps1402delta (deletion, cell growth assay) PMID:37787768
- res2: res2delta (deletion, cell growth assay) PMID:37787768
- sip1: sip1delta (deletion, cell growth assay) PMID:37787768
- ura2: ura2delta (deletion, cell growth assay) PMID:37787768
- ibp1 (Cdc25 family phosphatase Ibp1): ibp1delta (deletion, cell growth assay) PMID:37787768
- trk2: trk2delta (deletion, cell growth assay) PMID:37787768
- SPOM_SPAC652.01: SPAC652.01delta (deletion, cell growth assay) PMID:37787768
- cwf29: cwf29delta (deletion, cell growth assay) PMID:37787768
- SPOM_SPBC21C3.15C: SPBC21C3.15cdelta (deletion, cell growth assay) PMID:37787768
- clr3: clr3delta (deletion, cell growth assay) PMID:37787768
- mto2: mto2delta (deletion, cell growth assay) PMID:37787768
- cys2: cys2delta (deletion, cell growth assay) PMID:37787768
- SPOM_SPBC1703.13C: mir1delta (deletion, cell growth assay) PMID:37787768
- gcn5: gcn5delta (deletion, cell growth assay) PMID:37787768
- git3: git3delta (deletion, cell growth assay) PMID:34984977; git3delta (deletion, cell viability assay) PMID:34984977; git3delta (deletion, cell growth assay) PMID:37787768
- smp4: smp4delta (deletion, cell growth assay) PMID:37787768
- arv1: arv1delta (deletion, cell growth assay) PMID:37787768
- rad1: rad1delta (deletion, cell growth assay) PMID:37787768
- mcs4 (response regulator Mcs4): mcs4delta (deletion, cell growth assay) PMID:37787768
- pet117: pet117delta (deletion, cell growth assay) PMID:37787768
- atg1801: atg1801delta (deletion, cell viability assay) PMID:34984977
- poz1: poz1delta (deletion, cell growth assay) PMID:37787768
- dot2: dot2delta (deletion, cell growth assay) PMID:37787768
- lys12: lys12delta (deletion, cell growth assay) PMID:37787768
- pog1: pog1delta (deletion, cell growth assay) PMID:37787768
- SPOM_SPNCRNA.989: SPNCRNA.989+ (wild_type, Overexpression, cell growth assay) PMID:34984977; SPNCRNA.989delta (deletion, cell viability assay) PMID:34984977
- SPOM_SPBC21B10.08C: SPBC21B10.08cdelta (deletion, cell growth assay) PMID:37787768
- SPOM_SPBC1539.02: SPBC1539.02delta (deletion, cell growth assay) PMID:37787768
- etr1: etr1delta (deletion, cell growth assay) PMID:37787768
- rgf2: rgf2delta (deletion, cell growth assay) PMID:37787768
- cyp1: cyp1delta (deletion, cell growth assay) PMID:37787768
- cdt2: cdt2delta (deletion, cell growth assay) PMID:37787768
- int6: int6delta (deletion, cell growth assay) PMID:34984977; int6delta (deletion, cell viability assay) PMID:34984977; int6delta (deletion, cell growth assay) PMID:37787768
- tim11: tim11delta (deletion, cell growth assay) PMID:37787768
- ams1: ams1delta (deletion, cell growth assay) PMID:37787768
- btb3: btb3delta (deletion, cell growth assay) PMID:37787768
- psd1: psd1delta (deletion, cell growth assay) PMID:37787768
- rdl1: rdl1delta (deletion, cell growth assay) PMID:37787768
- cyp7: cyp7delta (deletion, cell growth assay) PMID:37787768
- ade10: ade10delta (deletion, cell growth assay) PMID:37787768
- nem1: nem1delta (deletion, cell growth assay) PMID:37787768
- rap1: rap1delta (deletion, cell growth assay) PMID:37787768
- les1: les1delta (deletion, cell growth assay) PMID:37787768
- rps2201 (40S ribosomal protein uS8): rps2201delta (deletion, cell growth assay) PMID:37787768
- rpl302: rpl302delta (deletion, cell growth assay) PMID:37787768
- kri1: kri1delta (deletion, cell growth assay) PMID:37787768
- eos1: eos1delta (deletion, cell growth assay) PMID:37787768
- SPOM_SPAC1B3.02C: SPAC1B3.02cdelta (deletion, cell growth assay) PMID:37787768
- ght6: ght6delta (deletion, cell growth assay) PMID:37787768
- abp2: abp2delta (deletion, cell viability assay) PMID:34984977; abp2delta (deletion, cell growth assay) PMID:37787768
- hrr1: hrr1delta (deletion, cell growth assay) PMID:37787768
- omh6 (alpha-1,2-mannosyltransferase Omh6): omh6delta (deletion, cell growth assay) PMID:37787768
- ptn1: ptn1delta (deletion, cell growth assay) PMID:37787768
- bye1: bye1delta (deletion, cell growth assay) PMID:37787768
- bqt4: bqt4delta (deletion, cell growth assay) PMID:37787768
- SPOM_SPBC25B2.10: cru1delta (deletion, cell growth assay) PMID:37787768
- min8: min8delta (deletion, cell growth assay) PMID:37787768
- dsc1: dsc1delta (deletion, cell growth assay) PMID:37787768
- ups2: ups2delta (deletion, cell growth assay) PMID:37787768
- pfd5: pfd5delta (deletion, cell growth assay) PMID:37787768
- prl65: prl65delta (deletion, cell growth assay) PMID:37787768
- pmp1: pmp1delta (deletion, cell growth assay) PMID:37787768
- spt6: spt6delta (deletion, cell growth assay) PMID:37787768
- hht3: hht3delta (deletion, cell growth assay) PMID:37787768
- cox17: cox17delta (deletion, cell growth assay) PMID:37787768
- mpn1: mpn1delta (deletion, cell growth assay) PMID:37787768
- nbr1: nbr1delta (deletion, cell growth assay) PMID:37787768
- ivn1: ivn1delta (deletion, cell growth assay) PMID:37787768
- SPOM_SPNCRNA.1559: SPNCRNA.1559(365-735) (partial_nucleotide_deletion, Overexpression, cell growth assay) PMID:34984977
- nse5: nse5delta (deletion, cell growth assay) PMID:37787768
- ilv1: ilv1delta (deletion, cell growth assay) PMID:37787768
- ssr4: ssr4delta (deletion, cell growth assay) PMID:37787768
- stc1: stc1delta (deletion, cell growth assay) PMID:37787768
- SPOM_SPAC13C5.04: SPAC13C5.04delta (deletion, cell growth assay) PMID:37787768
- csk1 (cyclin-dependent kinase-activating kinase Csk1): csk1delta (deletion, cell growth assay) PMID:37787768
- tam12: tam12delta (deletion, cell growth assay) PMID:37787768
- cbp1: cbp1delta (deletion, cell growth assay) PMID:37787768
- sgp1: sgp1delta (deletion, cell growth assay) PMID:37787768
- hrp3: hrp3delta (deletion, cell growth assay) PMID:37787768
- saf5 (protein saf5): saf5delta (deletion, cell growth assay) PMID:37787768
- hom6: hom6delta (deletion, cell growth assay) PMID:37787768
- rps2402: rps2402delta (deletion, cell viability assay) PMID:34984977
- fub2: fub2delta (deletion, cell growth assay) PMID:37787768
- rok1: rok1delta (deletion, cell growth assay) PMID:37787768
- his6: his6delta (deletion, cell growth assay) PMID:37787768
- gpa2: gpa2delta (deletion, cell growth assay) PMID:37787768
- zip1: zip1delta (deletion, cell growth assay) PMID:37787768
- cid14: cid14delta (deletion, cell growth assay) PMID:37787768
- ubp9: ubp9delta (deletion, cell growth assay) PMID:37787768
- gos1: gos1delta (deletion, cell growth assay) PMID:37787768
- fin1 (NIMA-like serine/threonine protein kinase Fin1): fin1delta (deletion, cell growth assay) PMID:37787768
- rns1: rns1delta (deletion, cell growth assay) PMID:37787768
- ypt71: ypt71delta (deletion, cell growth assay) PMID:37787768
- SPOM_SPAC2H10.01: SPAC2H10.01delta (deletion, cell growth assay) PMID:37787768
- loz1: loz1delta (deletion, cell growth assay) PMID:37787768
- rps1702: rps1702delta (deletion, cell growth assay) PMID:37787768
- pcl1: pcl1delta (deletion, cell growth assay) PMID:37787768
- dre2: dre2delta (deletion, cell growth assay) PMID:37787768
- his5: his5delta (deletion, cell growth assay) PMID:37787768
- SPOM_SPCC1020.07: SPCC1020.07delta (deletion, cell growth assay) PMID:37787768
- bor1: bor1delta (deletion, cell growth assay) PMID:37787768
- rdl2: rdl2delta (deletion, cell viability assay) PMID:34984977
- adn3: adn3delta (deletion, cell growth assay) PMID:37787768
- pik3: pik3delta (deletion, cell growth assay) PMID:37787768
- ure2: ure2delta (deletion, cell growth assay) PMID:37787768
- isn1: isn1delta (deletion, cell growth assay) PMID:37787768
- wsp1: wsp1delta (deletion, cell growth assay) PMID:37787768
- dnm1: dnm1delta (deletion, cell growth assay) PMID:37787768
- zrg17: zrg17delta (deletion, cell growth assay) PMID:37787768
- meu7: meu7delta (deletion, cell growth assay) PMID:37787768
- SPOM_SPBC577.03C: nat9delta (deletion, cell growth assay) PMID:37787768
- mug123: mug123delta (deletion, cell growth assay) PMID:37787768
- msn5: msn5delta (deletion, cell growth assay) PMID:37787768
- hhp2: hhp2delta (deletion, cell growth assay) PMID:37787768
- ptc1 (serine/threonine protein phosphatase PP2C catalytic subunit Ptc1): ptc1delta (deletion, cell growth assay) PMID:37787768
- hrd302 (protein Hrd302): hrd302delta (deletion, cell growth assay) PMID:37787768
- ppk32 (serine/threonine protein kinase Ppk32): ppk32delta (deletion, cell growth assay) PMID:37787768
- trx1: trx1delta (deletion, cell growth assay) PMID:37787768
- hmt2: hmt2-E396K (amino_acid_mutation, Not assayed or wild type, cell growth assay) PMID:10224084
- eng2: eng2delta (deletion, cell growth assay) PMID:37787768
- naa38: naa38delta (deletion, cell growth assay) PMID:37787768
- pfl9: pfl9delta (deletion, cell growth assay) PMID:37787768
- sry1: sry1delta (deletion, cell growth assay) PMID:37787768
- SPOM_SPCC1235.17: SPCC1235.17delta (deletion, cell growth assay) PMID:37787768
- for3: for3delta (deletion, cell growth assay) PMID:37787768
- sdg1: sdg1delta (deletion, cell growth assay) PMID:37787768
- sco1: sco1delta (deletion, cell growth assay) PMID:37787768
- vas2: vas2delta (deletion, cell growth assay) PMID:37787768
- rnf13: rnf13delta (deletion, cell growth assay) PMID:37787768
- apl4: apl4delta (deletion, cell growth assay) PMID:37787768
- rps2601: rps2601delta (deletion, cell growth assay) PMID:37787768
- SPOM_SPAC1782.02C: SPAC1782.02cdelta (deletion, cell growth assay) PMID:37787768
- lsc2: lsc2delta (deletion, cell growth assay) PMID:37787768
- gal1: gal1delta (deletion, cell growth assay) PMID:37787768
- ilv5: ilv5delta (deletion, cell growth assay) PMID:37787768
- spo7: spo7delta (deletion, cell growth assay) PMID:37787768
- atg15: atg15delta (deletion, cell growth assay) PMID:37787768
- erp2: erp2delta (deletion, cell growth assay) PMID:37787768
- paf1: paf1delta (deletion, cell growth assay) PMID:37787768
- elg1: elg1delta (deletion, cell growth assay) PMID:37787768
- trm732 (tRNA methylation protein): trm732delta (deletion, cell growth assay) PMID:37787768
- puf4: puf4delta (deletion, cell growth assay) PMID:37787768
- tcb1: tcb1delta (deletion, cell growth assay) PMID:37787768
- ape2 (aminopeptidase Ape2): ape2delta (deletion, cell growth assay) PMID:37787768
- rec24: rec24delta (deletion, cell growth assay) PMID:37787768
- lsm1: lsm1delta (deletion, cell growth assay) PMID:37787768
- SPOM_SPBC428.10: SPBC428.10delta (deletion, cell growth assay) PMID:37787768
- SPOM_SPCC4G3.03: SPCC4G3.03delta (deletion, cell growth assay) PMID:37787768
- rps1501: rps1501delta (deletion, cell growth assay) PMID:37787768
- ssu72: ssu72delta (deletion, cell growth assay) PMID:37787768
- ckk2: ckk2delta (deletion, cell growth assay) PMID:37787768
- sey1: sey1delta (deletion, cell growth assay) PMID:37787768
- apl1: apl1delta (deletion, cell growth assay) PMID:34984977
- fic1: fic1delta (deletion, cell growth assay) PMID:37787768
- fhn1: fhn1delta (deletion, cell growth assay) PMID:37787768
- air1: air1delta (deletion, cell growth assay) PMID:37787768
- SPOM_SPAC1039.07C: SPAC1039.07cdelta (deletion, cell growth assay) PMID:37787768
- rpl401: rpl401delta (deletion, cell growth assay) PMID:37787768
- ppr4 (translation regulator Ppr4): ppr4delta (deletion, cell growth assay) PMID:34984977; ppr4delta (deletion, cell viability assay) PMID:34984977
- duf89: duf89delta (deletion, cell growth assay) PMID:34984977
- cul4: cul4delta (deletion, cell growth assay) PMID:37787768
- btb1: btb1delta (deletion, cell growth assay) PMID:37787768
- exo70: exo70delta (deletion, cell growth assay) PMID:37787768
- rng9: rng9delta (deletion, cell growth assay) PMID:37787768
- rpl901: rpl901delta (deletion, cell growth assay) PMID:37787768
- rik1: rik1delta (deletion, cell growth assay) PMID:37787768
- fex2: fex2delta (deletion, cell growth assay) PMID:37787768
- SPOM_SPCC613.01: SPCC613.01delta (deletion, cell growth assay) PMID:37787768
- tom7: tom7delta (deletion, cell growth assay) PMID:37787768
- alm1: alm1delta (deletion, cell growth assay) PMID:37787768
- SPOM_SPCC23B6.02C: ecm1delta (deletion, cell growth assay) PMID:37787768
- cfh4: cfh4delta (deletion, cell growth assay) PMID:37787768
- cch1 (calcium channel protein Cch1): cch1delta (deletion, cell growth assay) PMID:37787768

Phenotype: sensitive to diamide
A phenotype observed in the vegetative growth phase of the life cycle in which cells show increased sensitivity to N,N,N',N'-tetramethyldiazene-1,2-dicarboxamide, also known as diamide. Cells stop growing (and may die) at a concentration of diamide that allows wild type cells to grow.
Identifier: FYPO:0000799
Synonyms: hypersensitive to diamide; sensitive to diamide during vegetative growth; sensitive to N,N,N',N'-tetramethyldiazene-1,2-dicarboxamide
Parent terms: is a increased sensitivity to chemical during vegetative growth
